Phenotype: mesothoracic dorsal triscolopidial chordotonal organ dch3
Species: Drosophila melanogaster
Database: FlyBase phenotype annotations (phenotypic class, or the anatomical structure affected)
Description: Triscolopidial chordotonal organ located in the dorsal sensory cluster of the embryonic/larval mesothoracic segment.
Identifier: FBbt:00002752
Parent terms: is a larval sense organ; is a triscolopidial chordotonal organ; part of larval mesothoracic dorsal sensory cluster

Genes whose perturbation gives this phenotype (5):
- Ubx (Ultrabithorax): Ubx<Ia.hs> (heat sensitive) PMID:1353440
- aos (argos): aos<257> PMID:8608867
- Antp (Antennapedia): Antp<hs.PHTA> (heat sensitive) PMID:1353440; Antp<25> PMID:1353440
- hth (homothorax): hth<C1> PMID:11156989; hth<5E04> PMID:11156989
- sli (slit): sli<2> PMID:15296748
